Gene set: recycling endosome membrane (GO:0055038)
Species: Caenorhabditis elegans
Database: WormEnrichr library GO Cellular Component GeneRIF Predicted zscore
Set type: genes predicted for the term from their co-expression with genes already linked to it

Genes (200):
aakg-1, acl-8, acs-13, acs-19, acs-4, adm-2, akap-1, allo-1, alx-1, arx-1, atln-1, atx-2, azin-1, B0353.1, B0546.3, bar-1, bath-40, bris-1, btbd-10, C01F1.6, C15H9.4, C18B2.4, camt-1, car-1, cct-2,
cct-7, cdap-2, cdk-12, cebp-1, ced-1, cest-26, chc-1, clp-4, copb-1, copb-2, copd-1, crh-2, csk-1, cyld-1, dab-1, dbn-1, dhhc-7, dhhc-8, dip-2, dnbp-1, dnj-25, dyn-1, eat-17, eat-6, egl-10,
egl-27, egl-4, egl-44, etr-1, F07C6.4, F20D1.3, F22G12.4, F28C1.3, F40B5.2, F53C11.5, F53F8.5, frm-7, fzr-1, gck-4, gfat-1, gid-2, gldi-2, gly-7, gpb-1, hda-4, hipr-1, hpo-11, hsp-1, hsp-6, htrl-1,
hum-1, hxk-2, ikke-1, ilcr-2, ima-3, ipla-2, K02D10.1, K10C3.4, klc-2, klf-1, laf-1, larp-1, lat-1, let-711, lin-41, lin-45, lip-1, lst-4, lst-6, M01B12.4, M04F3.5, M106.2, maph-1.1, max-2, mdh-1,
mtm-10, natc-2, nhl-2, nhx-4, nkb-1, npp-7, nxf-1, ogdh-1, pad-1, par-1, par-3, perm-2, phkb-1, piki-1, pipp-4P, pis-1, pitr-1, plst-1, plx-1, pod-1, pod-2, ppm-1.A, ppm-2, pqn-20, ptc-1,
ptpn-22, ptr-22, pygl-1, pyp-1, R04E5.8, R31.2, rab-1, rab-11.1, rab-5, rabx-5, rbc-1, rbc-2, rde-12, ret-1, rle-1, rme-1, rml-1, rpl-4, rpl-7, rsks-1, scav-2, scrm-1, sec-16A.1, sel-11, siah-1,
skn-1, slfl-5, slmp-1, sma-9, smap-1, snx-3, spk-1, sqd-1, syx-2, T01B4.3, T01E8.1, T04A8.7, T28B11.1, tat-5, tax-6, tbc-14, toe-4, tsct-2, tsg-101, tub-2, ubc-20, ubxn-3, unc-11, unc-116, unc-16,
unc-34, unc-53, unc-60, vab-1, vacl-14, vbh-1, vhp-1, vps-32.1, vps-50, W09D10.4, wip-1, Y17G7B.21, Y39A1A.22, Y47D9A.1, Y49G5B.1, Y50D7A.8, Y51F10.3, Y53F4B.18, Y55B1AR.2, Y69A2AR.18, Y71G10AR.4, Y87G2A.13, ZC513.7, zfp-1, ZK688.5
